Organism: Homo sapiens
Source: TFLink, small- and large-scale evidence

Targets (198):
ADGRL2, ADHFE1, ADNP, AEBP2, AIMP2, ALDH3B2, ALG11, ANAPC7, ANKRD18B, ANO2, ANO8, APEX1, ARAP2, AREL1, ARFRP1, ARHGEF2, ARID4B, ARSK, ATP6V1A, ATP7B, BCL10, BLOC1S4, BMP1, BORCS7, BORCS7-ASMT,
CCDC102B, CCDC107, CCN2, CDK6, CDK8, CEACAM19, CFAP97, CLHC1, CNOT12, COG7, CYP3A5, DARS1, DAW1, DBR1, DCC, DCPS, DCTN1, DDX39B, DERA, DHX33, DLL4, DNASE1L3, DOCK9, DORIP1, EGFR,
EIF3F, ELMOD1, ELP4, ENTPD6, ENY2, EPAS1, ERI1, ERVK3-1, FADS1, FAM182B, FAP, FCF1, FKTN, FLOT1, FOXP4, GGPS1, GNAI1, GNAI2, GRHL2, GSTA4, GTF2H4, GTF3C3, GTPBP3, H2AC25, H2BC26,
HAS3, HERC3, HES1, HES4, HEY1, HM13, HOOK2, HRH1, IFT88, IL15, IMMP1L, INTU, ISG15, ISYNA1, KRT14, KRT17, LCLAT1, LOC400499, MAGT1, MBP, METTL3, MFAP2, MGRN1, MTRF1L, MYH9,
NAA40, NACA, NAPG, NCAPD2, NCK2, NCS1, NDUFA12, NECTIN4, NGLY1, NHLRC3, NOP53, NUDCD1, OPA3, OSGEP, OXR1, OXSM, PANK1, PARP2, PAXBP1, PCF11, PLAU, PLEKHB2, PLEKHG2, PMS2, POLA1,
POLG, POLR1F, POM121, PPIH, PPP1R15A, PRKAG2, PROSER1, PRR15, PTK2, PYURF, RAP2B, RARA, RASIP1, RBBP8NL, RBPJ, RECQL5, RND3, RNF168, RPL23A, RPS12, RPS27A, SAP30BP, SEC31A, SF3B2, SH3TC1,
SHANK2, SKIC3, SLC1A4, SLC39A13, SLC50A1, SLC9A2, SNX25, SP110, SPHK1, SPRR5, SPRY4, SPTLC2, SSBP1, STRN4, SUSD1, TAF3, TASOR2, TCF7, TIAM1, TIGD2, TIMM23, TIPARP, TMEM109, TMX3, TNPO2,
TNRC18, TRIM5, TSLIG3B, TSPAN1, TSR2, UBC, UBQLN1, UQCRC2, URGCP, VARS2, VPS53, WDR11, WDR74, YJU2, ZC3H15, ZFAND5, ZGPAT, ZNF155, ZNF19, ZNF256, ZNF274, ZNF41, ZNF567

Transcription factor: CSHL1 (chorionic somatomammotropin hormone like 1)
